microRNA set: Nfe2l2
Species: Mus musculus
Database: miEAA, miRTarBase mature

microRNAs (2):
- mmu-miR-17-5p
- mmu-miR-93-5p
